hsa-miR-2053
Homo sapiens, Harmonizome dataset TargetScan Predicted Conserved microRNA Targets

microRNA 2053. microRNAs (miRNAs) are short (20-24 nt) non-coding RNAs that are involved in post-transcriptional regulation of gene expression in multicellular organisms by affecting both the stability and translation of mRNAs. miRNAs are transcribed by RNA polymerase II as part of capped and polyadenylated primary transcripts (pri-miRNAs) that can be either protein-coding or non-coding. The primary transcript is cleaved by the Drosha ribonuclease III enzyme to produce an approximately 70-nt stem-loop precursor miRNA (pre-miRNA), which is further cleaved by the cytoplasmic Dicer ribonuclease to generate the mature miRNA and antisense miRNA star (miRNA*) products. The mature miRNA is incorporated into a RNA-induced silencing complex (RISC), which recognizes target mRNAs through imperfect base pairing with the miRNA and most commonly results in translational inhibition or destabilization of the target mRNA. The RefSeq represents the predicted microRNA stem-loop. [provided by RefSeq, Sep 2009] (NCBI Entrez Gene Database, 100302225)

Link: http://www.targetscan.org/cgi-bin/targetscan/vert_70/targetscan.cgi?mirg=hsa-miR-2053
Set type: microRNA
Association: target gene-microRNA associations predicted using conserved miRNA seed sequences
Measurement: association by computational motif search

Genes (438):
CS, CDK2AP1, NPAS2, MTM1, CENPE, NLK, GABARAPL2, TASOR, ATP8B1, ABTB2, PIBF1, CTNNBIP1, DRAM1, SNX13, ZDHHC17, VPS35, NABP1, AGPAT3, DHRS4L1, ADAMTSL3, LRRTM3, COX6C, CLCF1, ILRUN, IL15,
ESCO2, SLAIN1, ILDR2, CAVIN2, MIPOL1, DISC1, DHRS4L2, CDV3, BDNF, LMNB1, TXNDC17, FBXO3, GCLC, DHRS4, NR4A3, E2F5, DEPTOR, HSPE1-MOB4, ELAVL4, VTI1A, HORMAD1, EVI5, PUM1, RAB10, PCF11,
B3GNT1, GLYR1, MOB4, SPRYD7, PRKD1, ARHGAP35, SKP1, ARHGEF10, CCDC43, LYVE1, NUP153, GLG1, PTPDC1, MDM4, MTSS2, SYVN1, YWHAE, UNC13A, SOX9, FPGT, PTPRZ1, RAB21, DMWD, DMXL1, MSMO1,
RSRP1, LRP8, AKAP11, MPDZ, CRKL, PARD6B, NHLRC3, CHRNE, MUC7, PPP1R9A, CATSPERT, ZFAND6, ANGEL2, NIPA2, LOC100130705, DPH6, LOXHD1, SYDE2, CTCF, MAFB, MR1, PANX2, GPATCH8, NR3C2, P3H2,
ESYT2, MAPRE1, SRSF7, JMY, SLC12A2, SUSD5, ELK4, SGK1, VEGFA, DBX2, SCHIP1, IQCJ-SCHIP1, PTPN12, SLC22A4, FOXA1, DCP1A, SLC12A6, LINC03042, ZNF407, TRPC4AP, CLDN8, CLASP2, CDC14B, HNRNPF, JPH4,
AOPEP, ATG5, SMIM21, DCUN1D3, GPR65, CLIP3, SATB2, RAP2A, STXBP5L, ZCCHC2, LSAMP, PACC1, SPRED2, ACVR2B, SMARCA5, CLDN10, ENPP6, TSPYL5, BRD3, KIAA1549, MATN1, CACNA1C, NRARP, PTBP2, PPARGC1B,
ZNF618, DDX39B, CLYBL, MICAL3, F13A1, PBX1, ADCY1, SRGAP1, PNN, FHL1, MLEC, LIFR, SCN7A, ACOX1, TSPAN18, COXFA4L2, RFLNB, IQSEC1, WNT7A, NRG3, IGFBP4, PDCD10, CLNS1A, ZMYM2, PTPRC,
RAI14, MFSD6, C1QTNF7, HIF1A, ARX, PARP8, PLEKHG7, INTS6, SCCPDH, PSAP, HIPK1, PRRC2C, CCPG1, METTL9, SLC7A1, AHNAK, CYTH2, PPP1R3F, ARHGEF9, STYX, FNTB, ANGPTL1, FLT4, RAPGEF5, WNK1,
STRBP, C1orf52, AKIRIN2, SORCS2, TLE4, USF2, CHURC1-FNTB, MARCHF1, PCDH18, MEF2A, STX16, SP1, METAP2, AKR1D1, PSIP1, TAFA5, ASIC1, MAPT, ACSL6, KDM6A, STON1, ARMC10, SLITRK3, HNRNPC, WDFY2,
TENM4, SLC6A4, PIGK, FOXL1, ARHGEF7, SEMA3B, NHERF1, GCNT2, NIPBL, ACSL4, ARHGAP42, DIS3L2, FBXO21, SMG1, SPMIP4, PTEN, BTF3L4, ARK2C, DMD, NRXN2, USP37, ARL13B, ARPC5, XPO1, OSBPL3,
FOS, ZFP42, CSNK1D, SLC13A1, ELMO1, CASKIN1, POM121C, GPR180, SP3, ANKEF1, DIPK1A, CDC40, POM121, PPP2CA, RAP1B, ARK2N, KIAA1210, MOSPD1, UNC5C, EOGT, SMCHD1, GRIA4, BACH1, YKT6, FUBP1,
SVIL, ANOS1, ATG7, APC, LMO4, ZNRF3, SIRAL1, FAM193A, PTPRD, C15orf32, HBEGF, ORC4, HNRNPUL1, SSX2IP, UBALD1, NAB2, ITSN1, DCAF7, CADM2, WDFY1, DEUP1, RRAS2, METTL8, ATXN7L1, ATXN1L,
XIAP, BAZ2A, CNTNAP1, ATXN10, UBE2W, PPP3R2, CTNND2, TET3, HSPA5, MEF2C, EIF4H, KPNA1, MAGT1, PURB, JCAD, CALML4, HNRNPA3, BRWD3, POU2F1, SNAI1, PCDH17, CAV2, ERMN, TMEM37, PPP2R2C,
H3-3B, PLAGL2, PDE3B, TBC1D15, TSHZ3, RPP14, CNGB3, KCNH1, CCND1, ARID4A, CUX1, CPEB4, TAOK1, PTPRO, AEBP2, B4GALT6, CTBP2, RPS6KB1, RUNX1T1, IKZF2, ZC3H6, EPHA7, MYSM1, EIF5, PPM1A,
RC3H1, TP53INP1, NCOA1, KCNH8, MTDH, SEMA6A, ERBIN, RAPGEF1, CREBBP, SCRN1, SBNO1, STAG2, MIMS1, SBSPON, SLC41A1, SLC22A23, UBE4A, MTG2, BICD2, FAT3, GNAI3, FAM20B, BTBD9, KCNN3, RIMKLB,
EFR3A, ITGAV, ANKFY1, CTSB, ENAH, C1orf21, CHL1, EXD2, KLF3, KSR1, ZEB1, ADAMTS5, C11orf58, STIM2, RBM4, UBIAD1, SPIRE1, EPCIP, CREB1, MATR3, RAB14, KATNAL1, TNPO1, ELAVL2, FBXL7,
EBF1, TLCD2, PPP1CB, RTF1, INO80D, IFT70A, STRN, TLK1, ATP11A, TMEM33, NUFIP2, SCAMP1, MACC1, TGFA, PLCL1, NOVA1, NFIA, PTPRJ, IPMK, RAB3B, WNT5A, TULP4, FGD4, RORA, TANC2,
KAZN, AAK1, SH3TC2, BTRC, MBNL1, FBXO28, LEPROTL1, OPCML, SSPN, NDST1, RGS5, FUT9, LONRF2
